BMP binding
Sus scrofa, Gene Ontology annotations

Binding to a member of the bone morphogenetic protein (BMP) family.

Identifier: GO:0036122
Synonyms: bone morphogenetic protein binding
Parent terms: is a cytokine binding
Aspect: molecular function
Evidence codes: IBA biological aspect of ancestor; IEA electronic annotation

Genes annotated directly (4):
- ENG (endoglin): contributes to, IEA
- CHRD (chordin): enables, IBA; IEA
- NBL1 (NBL1, DAN family BMP antagonist): enables, IBA; IEA
- GREM1 (gremlin 1, DAN family BMP antagonist): enables, IBA; IEA

Genes annotated directly: enables, IEA (9):
- BMPR2 (bone morphogenetic protein receptor type 2)
- SCUBE3 (signal peptide, CUB domain and EGF like domain containing 3)
- GDF5 (growth differentiation factor 5)
- UCMA (upper zone of growth plate and cartilage matrix associated)
- COMP (cartilage oligomeric matrix protein)
- BMPR1B (bone morphogenetic protein receptor type 1B)
- HJV (hemojuvelin BMP co-receptor)
- CER1 (cerberus 1, DAN family BMP antagonist)
- TGFBR3 (transforming growth factor beta receptor 3)

Genes annotated directly: enables, IBA (4):
CHRDL2 CHRDL1 GREM2 SOST
